Organism: Homo sapiens
Source: miEAA, miRTarBase mature

microRNAs (29):
hsa-miR-146a-5p, hsa-miR-146b-5p, hsa-miR-185-5p, hsa-miR-186-3p, hsa-miR-214-3p, hsa-miR-218-2-3p, hsa-miR-26a-1-3p, hsa-miR-26a-2-3p, hsa-miR-29c-3p, hsa-miR-3619-5p, hsa-miR-3925-5p, hsa-miR-4306, hsa-miR-4482-3p, hsa-miR-4644, hsa-miR-4722-5p, hsa-miR-4733-5p, hsa-miR-4760-5p, hsa-miR-4768-3p, hsa-miR-513b-5p, hsa-miR-5680, hsa-miR-577, hsa-miR-584-5p, hsa-miR-615-3p, hsa-miR-6165, hsa-miR-6731-3p,
hsa-miR-7153-5p, hsa-miR-758-5p, hsa-miR-761, hsa-miR-8061

microRNA set: WSB2
